Organism: Homo sapiens
Source: ChEA3 tissue library, all tissues
Content: genes co-expressed with the factor in samples of this tissue

Co-expressed genes (300):
ATAD2, MCM4, ARHGAP11A, DTL, TMPO, SMC4, PLK4, NCAPG2, CDCA5, MKI67, E2F1, TCF19, HASPIN, MCM2, KIFC1, PRC1, PCNA, CEP55, RACGAP1, KIF11, NUP153, SHCBP1, INCENP, TPX2, NCAPG,
ASPM, TFDP1, NCAPD2, RRM2, CCNA2, MCM7, FEN1, EXO1, TOPBP1, PRKDC, LMNB1, FANCI, LMNB2, MYBL2, KPNB1, DEPDC1, ANLN, HDGF, EIF3B, SPAG5, NCAPD3, RFWD3, DHFR, KIF23, XPO1,
SMC2, NSD2, RRM1, KIF2C, FOXM1, NUP205, TICRR, KIF15, DEK, RFC3, MCM10, DHX9, IPO7, SACK1D, SSRP1, CDC25A, TOP2A, MCM3, NUP188, LRRC59, PTBP1, ETF1, TYMS, RAD23B, DDX21,
ZWINT, KIF20A, XK, SRSF2, BRCA1, CIP2A, ECT2, SRSF1, HNRNPU, STIL, HJURP, IQGAP3, MEPCE, NUFIP2, KIF14, CENPU, MASTL, MCM5, CDC6, CNOT1, XPOT, CSE1L, H3C10, CDK2, E2F8,
USP1, ALYREF, MCM6, HNRNPF, EIF4G1, NAA50, BUB1B, TRIP13, NEMP1, ANAPC1, FBXO5, MTPN, HSPA9, RPA1, ESPL1, NSUN2, NCAPH, CDCA2, MELK, DSCC1, PHF19, H2AX, NUP155, SF3B3, CHAF1A,
TACC3, CDC27, KIF24, NOLC1, PF4V1, HNRNPUL1, RUMY2, POLA1, UBA2, LRPPRC, RCC1, E2F7, NUSAP1, HNRNPL, NRAS, RP11-578F21.9, SLBP, WDHD1, SERBP1, CCNF, RAD21, ZFP91, PKMYT1, CTNNAL1, BRIP1,
H2AC6, GCN1, PKM, PPBPP2, DDIAS, CKAP2L, KIF4A, POLE, UBL4A, TRA2B, ORC1, HSPD1, RAB27B, SMPD4, GTF3C4, CKAP5, KHSRP, YBX1, E2F6P4, HNRNPA3, GNG11, ANKRD33B, RP11-1180F24.1, CAPRIN1, ABCB10,
CBX3, CLSPN, DDX11L2, RAD54L, NUF2, PRPF8, RUMY4, SMC1A, TUBB1, CCT5, PBK, CCT6A, CKAP2, NUP210, MAP3K7CL, CPOX, SUZ12, SCGB1C2, DIAPH3, URB2, TREML1, CAD, WDR76, U2AF2, CCT3,
HMGB2, MPIG6B, CDC20, NDC1, RAD18, RP11-22B23.1, CLTC, SLFN14, TIMELESS, PABIR2, SFPQ, HAUS6, IPO5, SYNCRIP, AQP10, ILF3, WDR5, DONSON, CDCA8, TNPO1, SCGB1C1, MDC1, AEN, TASOR2, BLM,
RGS18, AKAP19, DCLRE1A, PTCRA, SKA3, BUB1, DCLRE1B, NUP98, DHX37, PA2G4, HEATR1, CENPF, PRPF19, KIF20B, CDKN2C, BRCA2, RCC2, HDAC1, CABP5, GP9, NOP14, PF4, PDS5A, EIF2AK1, DDX11L9,
CAVIN2, CDC45, U2SURP, TFRC, POLD1, MAD2L1, TK1, GP1BA, CDK5RAP2, RUMY3, DNAJC9, H2BC11, KIF2A, SUPT16H, MTA2, CENPO, ADCY3, NAT8B, PIP5K1A, AHCTF1, DDX11, RUFY1, LIG1, SENP3, MTHFD1,
EZH2, RRP1B, SLC7A1, IPO11, HMMR, DARS2, PARP1, TRIM28, HNRNPK, DKC1, NUDT21, PES1, CCNE2, UHRF1, AK2, HNRNPAB, CXCR2P1, TTK, RAD54B, CDCA7, E2F2, TAF5L, HNRNPA2B1, HCFC1, DHX15

Transcription factor: ZNF367 (zinc finger protein 367)
